Organism: Homo sapiens
Source: Enrichr library Rummagene transcription factors
Set type: gene sets mined from supplementary tables of open-access papers
Resource: https://rummagene.com/

Genes (81):
P4HA2, GOLGA1, THAP3, SLC6A1, HKDC1, MYO7B, FAHD1, ITPR2, TIMP4, N4BP1, DUSP23, DDX18, ENO3, SYN2, EP300, OLFML2A, PCNP, CSDC2, KIF1C, FAM13A, IKBKE, CHRNE, AGR2, ASPG, GPR55,
PPARG, LPIN3, MEDAG, TTC13, DAGLB, ANXA6, ADSL, XPNPEP3, PHLDB1, SPI1, CCDC93, TNRC6B, FNIP1, MINK1, ARV1, LY6K, SELENOT, SENP7, EIF2A, SPAG7, PMAIP1, INCA1, MEIKIN, SSPN, LIPG,
PMS2, GRID2IP, ARHGAP15, SLURP1, SLA, GNB5, CCDC69, SBF2, SLC36A1, SH3BP2, CAMTA2, RAC1, MYO5C, MRTFA, SH3PXD2A, RNF167, FPR1, DENND3, GPR17, GM2A, HAGH, CAST, MADD, TNIP1, MYO1E,
ERAP1, PAQR8, KDELR2, TREH, SWAP70, TSEN2

Set: PMC8031408-pone.0249773.s002.xlsx-ST12-S12 Table Genes With Selection Signals Located At GeneHancer Elements KLF6
Study: PMC8031408
